Organism: Homo sapiens
Source: BloodGen3 blood transcription modules
Method: co-expression across 16 blood transcriptome conditions

Genes (28):
- RALY (RALY heterogeneous nuclear ribonucleoprotein)
- SLFN11 (schlafen family member 11)
- OTUD5 (OTU deubiquitinase 5)
- HLA-H (major histocompatibility complex, class I, H (pseudogene))
- REXO1 (RNA exonuclease 1 homolog)
- SFSWAP (splicing factor SWAP)
- UBE2J1 (ubiquitin conjugating enzyme E2 J1)
- INPP5D (inositol polyphosphate-5-phosphatase D)
- GMEB1 (glucocorticoid modulatory element binding protein 1)
- ECPAS (Ecm29 proteasome adaptor and scaffold)
- PCNX3 (pecanex 3)
- IK (IK cytokine)
- BSDC1 (BSD domain containing 1)
- PSD4 (pleckstrin and Sec7 domain containing 4)
- MARS1 (methionyl-tRNA synthetase 1)
- SNX19 (sorting nexin 19)
- P2RX7 (purinergic receptor P2X 7)
- FAM193A (family with sequence similarity 193 member A)
- LOC644634 (uncharacterized LOC644634)
- DVL3 (dishevelled segment polarity protein 3)
- SASH3 (SAM and SH3 domain containing 3)
- VPS18 (VPS18 core subunit of CORVET and HOPS complexes)
- NOMO1 (NODAL modulator 1)
- HLA-A (major histocompatibility complex, class I, A)
- PARP6 (poly(ADP-ribose) polymerase family member 6)
- LARP1 (La ribonucleoprotein 1, translational regulator)
- PKN1 (protein kinase N1)
- HLA-F (major histocompatibility complex, class I, F)

Module: M15.47 Antigen presentation
Module aggregate: A32
